sall4
Homo sapiens, Harmonizome dataset GeneRIF Biological Term Annotations

spalt-like transcription factor 4. The protein encoded by this gene may be a zinc finger transcription factor. Defects in this gene are a cause of Duane-radial ray syndrome (DRRS). [provided by RefSeq, Jul 2008] (NCBI Entrez Gene Database, 57167)

Set type: biological term
Association: gene-biological term associations from literature-supported statements describing functions of genes
Measurement: association by literature curation

Genes (25):
ABCA3 ABCG2 AFP ALPP BMI1 CDH1 CDX1 CTNNB1 ERG GPC3 HOXA9 KLF5 KMT2A LIN28A MIR107 NFATC2 NR5A1 POU5F1 PTEN SALL1 SALL4 SMARCB1 SOX2 STAT3 WNT1
